Organism: Mus musculus (genes given as human orthologs)
Source: Harmonizome dataset MPO Gene-Phenotype Associations
Set type: phenotype
Association: gene-phenotype associations from phenotyping studies of knockout mice
Measurement: association by various assays depending on phenotype

Genes (27):
AP3B1 BLOC1S3 GNAQ TP53 TTC7A KITLG MCOLN3 EDNRB GNA11 OCA2 KRT2 KIT SOX10 DOCK7 RPS19 MYO10 MC1R LYST HPS1 RECQL4 MITF RPL27A AEBP2 HPS5 PAX3
CBL MYO5A

Set: abnormal tail pigmentation
anomaly in the coloration of the tail due to changes in the amount, shape, or distribution of cells producing pigment (Mammalian Phenotype Ontology, MP_0005174)
Link: http://www.informatics.jax.org/searches/Phat.cgi?id=MP:0005174
